Transcription factor: ETS1 (ETS proto-oncogene 1, transcription factor)
Species: Homo sapiens
Database: ChEA3 tissue library, urinary
Content: genes co-expressed with the factor in samples of this tissue

Co-expressed genes (300):
LRRC8C, IL7R, INHBA, ELK3, GPR68, TNFAIP3, CDC42SE2, CPA3, NFATC2, P2RY10, IL2RG, PDE4B, KLRB1, PLAUR, ERN1, IKZF1, FCMR, SERPINB9, WIPF1, PTPRC, CSGALNACT2, CST7, SERTAD2, CD53, CMA1,
LCP2, GZMB, SELPLG, STK10, HIVEP1, GNLY, NFKB1, HIVEP2, LPXN, SLA, MAMLD1, MEDAG, CTD-2370N5.3, CBL, CTD-2010I16.1, SH3BGRL3, STX11, NKX3-1, LIPN, LCP1, ALOX5AP, SDCBPP1, P2RY8, RFX8, SRGN,
TRAT1, CYLD, PIK3R5, IL10RA, PRDM1, IL2RA, GPR171, MOB3A, RP11-247I13.6, AQP9, IL2RB, PRF1, GAPT, JAML, RP11-792A8.3, GRAP2, RASA3, PMP22, RP11-571F15.2, PTPRE, RP11-872D17.8, FCER1G, LHFPL2, MXD1, LAPTM5,
AC092580.2, IL24, ACOD1, SLC12A6, CTSG, SLAMF1, RP11-62J1.3, CD5, RPS16P5, CTC-287O8.1, OR5B21, PIK3CG, PLET1, ATP5MFP6, MSN, TRAV12-3, CXorf65, ITGAX, CD55, SYTL3, TRBV25-1, GPR183, RP11-155N3.4, RP3-425C14.6, ELF1,
MMP19, IL10, CTD-2017C7.3, TRGV10, RP5-1042K10.12, TRBV20-1, IGHV6-1, RP11-417N10.5, ABCA1, PRG4, FGR, TRAV24, CFAP161, TRBV7-9, ADGRE3, UTS2, LGALS12, TIMP1, FICD, MCEMP1, TRBV29OR9-2, EVI2B, RPL7P32, RP4-742C19.12, CTC-788C1.2,
CYTIP, RP11-34E5.4, TNFRSF1B, LYST, CD96, MRPL53P1, SLA2, ITGAL, TRGV7, OR52P1, IGHV3-29, SH3KBP1, HSPE1P28, TMEM71, RP11-413E1.2, PRKCH, GS1-115G20.2, TRBV5-1, GEM, TRAV22, PTPN12, YWHAQP6, AKNA, TRBV6-1, CCR3,
CSF2RB, RP3-522P13.2, OR7E115P, TRBJ2-7, TRAJ20, AC079199.2, RP11-214K3.5, MTCO3P8, IGKV1-6, MTRNR2L2, TRAJ36, PTGS2, PILRA, SUMO4, CTD-2262B20.1, CCR5, OR2G3, TRGV5P, RP11-116B19.2, RP11-558F24.2, KIR2DL4, TRBV6-3, BCL2A1, TREML5P, RP1-281H8.3,
THAP2, LL22NC03-48A11.14, KLF3P1, PGBD4P1, RP11-548N1.1, CREM, SSXP10, RPS2P24, GLUD1P4, TRAV20, TRGV9, OR5A1, RP11-700E23.3, GS1-69O6.1, ALG3P1, TRGVB, NPBWR2, MMP8, TRAV35, LRRFIP1, RP11-603B13.1, PSTPIP1, JAK1, AC024937.2, TRBVB,
CASKP1, TRBC1, SAMD3, OR5AR1, IL16, RP11-397E7.1, SLFN5, OR5B12, TRAJ2, MTCO1P11, MTCO3P24, OR52P2P, TIMM9P1, RP4-738P11.4, RAC2, IL1B, TRBV6-2, RP11-627K11.3, RPL5P31, NDUFB4P10, PYHIN5P, MTND2P7, TRAJ50, PGAM4P1, RP11-667K14.8,
CACNG1, TRBV5-4, RP11-44K6.5, ADCYAP1, PPTC7, RP11-3K24.3, RP11-388E23.4, RP11-697H9.5, ICAM1, NFKBIA, AOAH, PRSS33, DPEP3, FAM180A, HNRNPA1P29, AC011742.3, OR1J1, CD2, RP11-132E11.4, MTND4LP11, GLIS3, SERPINB8, TRAF1, OR51R1P, GPR141,
TRAV9-2, TRBV28, RP11-295P22.4, TRAV4, DOCK10, H2AZP6, RHOH, SSH2, SELL, IGHV3-76, MYO1G, PREX1, THEMIS2, CCR7, CD247, RPL38P1, AC019206.1, RP11-12A2.1, PIP4K2A, RP11-56H16.1, FMNL3, NKG7, AC103563.2, OGFOD1P1, ELL2,
STARP1, CD28, CD300LF, IGKV3D-7, ARHGAP9, AC090154.1, CCSER2, CCRL2, KRTAP8-1, TNFSF8, CHST11, MAP3K8, STC1, IGKV1-17, OR4A8, TRAJ49, PDSS1P1, PITPNC1, RP5-1174J21.2, CLEC2D, MTND5P2, RAB8B, ASAP1, TRAJ21, IRF2
